GO term: atrial cardiac muscle cell development
Species: Mus musculus
Database: Gene Ontology annotations
Description: The process whose specific outcome is the progression of an atrial cardiac muscle cell over time, from its formation to the mature state. Cardiac muscle cells are striated muscle cells that are responsible for heart contraction. The atrium is the part of the heart that receives blood into the organ.
Identifier: GO:0055014
Synonyms: atrial cardiomyocyte development; atrial heart muscle development
Parent terms: is a cardiac muscle cell development; part of atrial cardiac muscle cell differentiation
Aspect: biological process
Evidence codes: IEP expression pattern; TAS traceable author statement

Genes annotated directly (3):
- Nkx2-5 (NK2 homeobox 5): involved in, TAS PMID:9621431
- Nkx2-6 (NK2 homeobox 6): involved in, IEP PMID:9621431
- Fhl2 (four and a half LIM domains 2): involved in, IEP PMID:15509787
